Organism: Homo sapiens
Source: ChEA3, ARCHS4 co-expression library
Content: the 300 genes whose expression follows the factor's most closely across public RNA-seq samples

Co-expressed genes (300):
NSG1, SUMO2P13, MPC1L, CTXN2, MIS12, TDRD7, CT45A7, H4C12, FAM227A, MAGEA9, TOR3A, SSU72, OR51R1P, ADCY9, MTND4P22, SYCE3, ATE1OSP, RBMY1D, KIAA0586, TEX21P, RBMY1B, FAM24A, NAA11, FAM216A, DPEP3,
STRADBP1, GAGE12H, DCAF13, ORC3, HORMAD1, DACT3, FOXB2, RBMY1E, BARD1, THAP6, OR52E3P, TXNDC9, RIF1, KBTBD7, GNB1, RBMY1A3P, GAR1, MED20, SMC3, ZNF578, ABCE1, RPS15AP36, IPO5P1, RPL22L1, CEP120,
EIF3M, CCDC117, RPL39P34, MTREX, MINK1, ARV1, HELLS, PAGE2B, PAK1IP1, KRT17P1, DNAJC19P2, CT45A8, RSL1D1, NPAP1, LINS1, ATN1, INTS10, DSCR8, PRSS21, CHMP4B, FEZF2, CIC, TMEM128, NUCB1, ZNF22,
TLE5, GDI1, ABCA17P, PRKACA, MAP7D1, TTI2, SDR42E1, R3HCC1L, DNAJB2, PRICKLE4, VDAC2P4, GNAI2, DYNLL1, CALM3, HAUS6, NOL9, TWF1P1, MRPL42, DNAJC19, ATXN7L3, CT83, ATP8A2P3, EIF2S1, RPF2, HSPE1P14,
PDE3A, SPCS1, ATP6V0C, ADD1, FMR1NB, GAPVD1, APP, NDUFB6, HSPE1P21, KASH5, GRINA, TSNAX-DISC1, CSE1L, NUGGC, HNRNPUL2, H3C4, TFE3, GAGE10, EIF4E, TIMP2, SLC39A4, DNAJC5, PPP1R12C, ZMIZ2, LENG8,
CT45A6, EIF1AD, ST7L, PHC2, MLLT1, SIRPA, TFAM, GTF2H2, PLXNB2, NDUFB1, TMEM247, RBM28, RPL7L1P11, MAPK8IP3, CLSTN1, SKI, DKC1, GSK3A, MND1, MOCOS, LASP1, PPIP5K2, RPS13P2, CUL5, TRMT10C,
TSR1, PPA2, SMIM7, RPL7L1P4, SLC12A3, ATP5PD, TSN, MYH9, NFE2L1, PBX2, SDF4, MRPS10, DCAF13P1, LAMP1, TMEM259, TTYH3, ABR, MRPL30, NUP155, LRR1, GNB2, IQSEC1, VDAC2, PLEKHM2, MGAT4B,
GAGE2A, DCTN4, POLR1F, RAD50, OSBPL10, PAGE1, FBRS, SBF1, CDC42BPB, GPN3, RAB5C, PSMA2, CD81, GAS2L1P2, CCDC138, PRIM2, MCM4, GAGE12E, RAD17, TNFRSF4, CLNS1A, PYDC2, WDR3, RPEP4, CACUL1,
ZNF235, DYNLL1P5, ZYX, TCP1, SELENON, TRMT112, ARF3, PGAP6, SORD, UTP11, CAMTA2, ARHGEF11, ZNF865, MTND4P19, ZFAND3, SFXN2, RRBP1, NLGN2, GATAD1, LSM5, VCY, VCY1B, MORF4L1, MEGF8, TLN1,
CTDNEP1, PPP1R9B, CASP2, FAM168A, RPL13P12, NAPA, NAE1, PNPLA6, GTPBP10, NIP7, PET117, ALKBH2, TGOLN2, POU5F1P4, CKAP2, RERE, ZBTB4, PA2G4, STUM, ZNF808, EXOSC3, CCT6A, ZNF358, CTIF, COA7,
PRR12, SREBF2, DAB2IP, POLR3K, S100PBP, PIP5K1C, SCAF1, HAUS8, MYO9B, PACSIN2, NCOR2, NPM1, BAG6, H4C16, GABPB2, SMARCAD1, SH3GL1, PIGM, CALM2P1, BTBD2, KIF27, CEP19, RAN, ARL8A, CSTF1,
UMPS, WBP2, UCHL5, PUM3, PLEKHJ1, APLP2, DNAJC19P8, DYNLL2, MIDN, PRELID3A, CEP164P1, LRP1, PRKCSH, ATXN2, BCL2L2, ZER1, ISY1-RAB43, ITGB3BP, NAPG, LYRM7, G3BP1, TIMM21, RSPH3, BCCIP, ZNG1E

Transcription factor: ZNF485 (zinc finger protein 485)
